Organism: Mus musculus
Source: miEAA, miRTarBase mature

microRNAs (5):
mmu-miR-3473c mmu-miR-883b-3p mmu-miR-883a-3p mmu-miR-883a-5p mmu-miR-1264-3p

microRNA set: Ccdc148
